# Primary hypomagnesemia with hypercalciuria and nephrocalcinosis with severe ocular involvement

Organism: Homo sapiens
Source: Orphanet rare diseases and associated genes

Familial primary hypomagnesemia with hypercalciuria and nephrocalcinosis with severe ocular involvement (FHHNCOI) is a form of familial primary hypomagnesemia (FPH), characterized by excessive magnesium and calcium renal wasting, bilateral nephrocalcinosis, progressive renal failure and severe ocular abnormalities.

Associated genes (1):
- CLDN19 (claudin 19): disease-causing germline mutation(s), PMID:17033971

Identifier: ORPHA:2196
Parent terms: is a Primary hypomagnesemia with hypercalciuria and nephrocalcinosis; is a Rare disorder with progressive generalized retinal disorder as a major feature
